# inner ear receptor cell stereocilium organization

Organism: Gallus gallus
Source: Gene Ontology annotations
Aspect: biological process
Evidence codes: IBA biological aspect of ancestor; IEA electronic annotation

A process that is carried out at the cellular level which results in the assembly, arrangement of constituent parts, or disassembly of a stereocilium. A stereocilium is an actin-based protrusion from the apical surface of inner ear receptor cells.

Genes annotated directly (5):
- GRXCR1 (glutaredoxin and cysteine rich domain containing 1): involved in, IBA; IEA
- TSKU (tsukushi, small leucine rich proteoglycan): involved in, IEA
- WHRN (whirlin): involved in, IEA
- IFT88 (intraflagellar transport 88): involved in, IBA
- USH1C (USH1 protein network component harmonin): involved in, IBA

Further genes annotated to more specific terms (3):
- CLRN2 (clarin 2)
- MYO3B (myosin IIIB)
- PDZD7 (PDZ domain containing 7)

Identifier: GO:0060122
Synonyms: inner ear hair cell receptor stereocilium organization; inner ear receptor stereocilium organisation
Parent terms: is a neuron projection development; part of inner ear receptor cell development
Child terms with annotated genes: auditory receptor cell stereocilium organization (4)
